Organism: Mus musculus
Source: miEAA, miRPathDB GO Biological process mature

microRNAs (3):
- mmu-miR-16-5p
- mmu-miR-503-5p
- mmu-miR-664-3p

microRNA set: negative regulation of extrinsic apoptotic signaling pathway
